cerebral cortical neuron
Homo sapiens, Harmonizome dataset TISSUES Text-mining Tissue Protein Expression Evidence Scores

One of the nerve cells that make up the cortex of the brain. (BRENDA Tissue and Enzyme Source Ontology, BTO_0004102)

Set type: tissue
Association: protein-tissue associations from automated text-mining of biomedical literature
Measurement: association by text-mining

Genes (752):
BDNF, CASP3, CDK5, GRIN2B, NGF, RELN, GRIN2A, AKT1, MAPT, PVALB, CREB1, MAP2, BAX, GRIA1, NT5C1A, HTT, JUN, PSEN1, GSK3B, FOS, NTF3, SYP, APP, SYN1, CALB2,
AIFM1, CALB1, RBFOX3, BACE1, NTF4, NTN1, HCN2, MAP1B, SOD2, CAMK2G, MAPK8, PAFAH1B1, SEMA3A, GRM5, GRIN1, HCN1, VLDLR, RTN4R, SST, DCX, MAP4, NDUFB11, PARP1, GRM1, GAD2,
CALM1, CDK5R1, CALM3, PRNP, CALM2, ACHE, TP53, NEFH, NGB, SRC, ASIC1, CASP9, LRP8, FYN, LRRK2, NPY, MAPK3, GAD1, NEUROG2, SEZ6, TBR1, DNM1L, DLG4, HSPA4, HDAC9,
BCL2L11, FGF2, GDNF, DECR1, ATL1, DPYSL3, FARP2, MGAM, PLXNA4, BCL2L1, NDFIP1, CHAT, NPS, APOE, MTOR, CNR1, CRMP1, RND2, TRNAU1AP, RAC1, DPYSL2, CAMK4, RAC3, RTN4, PLXNA3,
NGFR, PTPRZ1, DNTT, CHRNA4, NLGN1, ADCYAP1, GRIA4, SPAST, GRIA2, IGF1, DBI, SLC1A2, PTPA, CASP8, SH3RF1, ZDHHC13, ATP13A2, PTGS2, GAP43, MECP2, CCK, L1CAM, MFN1, MDGA1, PTEN,
NDEL1, HIF1A, ARC, MRAP, GRM2, HMOX1, SATB2, PHF1, MPPED1, KIDINS220, CHMP2B, CAMK2B, CAST, GRIN2C, CDC42, LMO4, MRTFA, EIF2AK3, PPT1, GFAP, GRIK1, PTPN11, SNX14, NEO1, RYR1,
MT3, SLC16A7, BCL11B, CAT, PLAT, TH, ELP3, DBN1, SYT1, IL1RAPL1, DNAH8, ADAM10, NES, FOXRED2, RAPGEF4, APH1A, PTN, TUBA1A, APLP1, CBLN2, EEF2K, PLA2G1B, REST, NPTX1, BCL2,
EIF2S1, SLC8A3, TARDBP, GTF3C5, NRP1, ESR1, NCAN, LDLR, GRM4, NCK1, FEZF2, RICTOR, GABBR1, SLC17A7, ADNP, EMX1, SLC8A1, NCK2, CDK4, ARFGAP1, EFR3A, IL1B, SRGAP3, DISC1, ZBTB18,
BECN1, SLC8A2, EEF2, GLI4, IDI1, RETREG3, NRP2, CRTC1, FRS3, CLN5, TAOK2, TNF, CTNND2, PPARG, SORT1, CASP2, GPX1, INA, ALS2, NRN1, FGF1, SUMO3, SLC1A3, EIF4G2, SIRT1,
GPX4, SCN8A, TSC2, PAK1, ATG7, DLG1, LIN7B, FOXG1, FIG4, EGR1, CABP1, PRKN, HTR1A, GJD2, APLP2, KIF17, SUMO2, NCSTN, OPRM1, WASHC5, FLNA, GRIN2D, GPX5, CUX2, GRM7,
CNTF, AUTS2, H3-3A, H3-3B, SH3GL3, NEDD4, CBLN1, RGMA, ATF4, SNX12, NEUROD6, UBL3, STAT3, HMOX2, FGF13, ZNF345, OTX1, TIAM2, GRN, RASGRF1, NRG1, ZDHHC17, ENO2, EFHD2, SNAPIN,
SRF, MARCKS, CBLN4, HDAC1, MARCHF7, DTNBP1, GABRA4, H3-7, SYNJ1, CARD17P, KEAP1, ATG5, HSF1, UNC5A, DSCAM, PAX6, EPHB3, MSN, RPS6KB1, EFNA5, YWHAQ, PKN1, AGER, FIS1, RYR3,
EPHA4, MAPK9, ADCY2, OMG, CHST15, DDIT3, EMX2, FGF12, KAAG1, GLB1, NTRK2, CDC42BPG, SLC12A5, TAX1BP3, TAC1, PDYN, TIAM1, MAPK14, SHROOM3, CTSD, HP1BP3, HDAC6, HDGFL3, CDH2, CCND1,
BCHE, SH3RF2, PTPN12, ANXA5, RAPGEF1, DNM2, POLDIP3, CASP7, TSC1, LIN7A, LSAMP, PSAP, PPIF, MYEF2, SNCB, KCNB2, CEP170, CASK, MSMO1, MAP1A, VRK3, PRDM10, EPHB2, HEXA, LINGO1,
DNAAF4, SLC25A12, KALRN, PDE4A, CPNE4, ASCL1, KCNS3, ARFGEF2, DCDC2, GRIA3, AFG3L2, XIAP, NOTCH1, ENDOG, TRPM7, STIM2, PNOC, NRGN, KIAA0319, SIRT3, HIP1, MAOA, NDE1, PPP1R9B, PTPRD,
H1-4, XRCC6, ELANE, INS, CDK5RAP2, GLS2, RDX, FOSB, MBP, CUX1, KIAA0319L, C2CD4A, GLS, NRDC, RND3, MYT1L, BLOC1S5, IGKV1-17, APBB1, LXN, TRPC3, KAT5, KCNQ2, FKTN, EFNB1,
NTS, GPRIN1, KCNIP1, CAMKK2, DCC, ITPR1, CREBBP, FUS, PANX1, SIRT2, BACE2, STMN2, HES6, EFNB3, RBM10, VPS18, NFATC4, VIP, NFE2L2, ZDHHC9, GCLC, CAVIN1, SEPTIN14, FGF17, PLXNB2,
FRS2, CDKL3, MAP2K7, FDPS, AATF, CEP120, ADCYAP1R1, RAB3A, PIK3C3, SEMA7A, ERBB4, NR3C1, ARFGAP3, DOK6, ATM, CTSB, LOX, NEFM, CDKL5, HTR3A, TLE1, CXCL12, TNFRSF1A, DAP, UNC80,
FGFR1, JAK2, IDE, LHX6, SPTAN1, GUK1, PALLD, GPHN, PTPRF, CSDC2, NEUROG1, CLSTN3, POU3F2, LRRTM3, SPIRE2, CDKN1A, NSF, KCNIP3, MAP3K12, UNC5B, KLK1, GBP3, KIF3A, LINS1, PCLO,
SIRT5, PLA2G3, NMNAT1, CEP152, DLG3, ATF6, KLHL20, SCN3A, SIK1, PPT2, SHANK1, SNTG2, PSMC6, CNTN2, SIRT7, ADORA1, PLXNA1, HOMER1, PICK1, SH2B1, PLXNB1, MAG, H3C15, H3C13, H3C14,
MAP2K1, ATXN1, DIABLO, ARIH2, KLK9, SIRT4, AIF1, CYP46A1, FXR2, MAP3K11, P2RX7, DCHS1, CORT, TTBK1, GLUL, ARHGAP33, MEF2C, TGFB2, MFN2, CNTLN, M6PR, WNT3A, MYO10, SLC32A1, MDGA2,
GRB2, FASLG, TRPC4, SEMA3E, SCAMP3, NCAM1, EPHA7, CTF1, GAPDH, KCNMA1, PTPN3, TRIM3, SCN7A, TUBA8, DCTN1, CDC50A, PSENEN, PSMD7, SHH, STX12, RBFOX1, DKK1, SYVN1, DGKZ, MAP3K5,
GORAB, HDAC3, MCF2L, SLC1A5, PTGDS, PPP4C, ZHX2, MAZ, EZR, ACTB, FN1, LANCL1, SH2B2, TNFRSF1B, LMNB2, SPG21, ZDHHC8, SNX17, HDAC2, UNC50, MCF2, DUSP1, NEURL1, NLRP1, CSK,
TIMP3, HMGB1, NLGN2, GHRL, CACNB1, SHC3, BNIP3, TAT, CTSS, FOXP2, ADORA2A, DSCAML1, DRD2, H1-2, CEMIP2, NRF1, MGLL, RRAS, ACTG1, SIRT6, CDK5R2, PRKDC, LRPAP1, TJP1, APAF1,
NPAS4, HAP1, ARHGAP32, CLCN4, CNTN6, LIMK1, GABARAP, H2AC20, MME, IFIT2, H2AC19, H2AC18, SDCCAG8, DRAXIN, EPOR, RAPH1, ADAP1, BBC3, NDN, SEMA3F, GJA1, SLC25A23, PLXND1, RPS6KA3, TRPV1,
GDPD5, SRGAP1, SYT12, TMEM106B, ZNF224, NEUROD2, TXN, LILRA6, SLC8B1, ROBO1, JPH3, FAIM, SLC30A1, E2F1, CABP5, IRF3, FLRT2, ERP29, ARRB1, BSCL2, HTR6, RTN4RL1, ALOX12, UNC5C, SHANK3,
NOS3, TNR, SDF4, NAPA, KCNC2, IL6, RPS6KA1, DYM, H1-5, SEC24D, RELA, CLU, PRIMA1, CLN3, CDK12, SH3GLB1, SLC24A1, SDC3, H2AX, PLSCR3, CXXC5, SNAP23, UFM1, BMP7, HNRNPA1,
SLC38A1, GSX2, TRIM9, EFNA3, EFNA1, SNCA, ARNT2, FAM107A, ARPC5, VAMP1, RRN3, HSPA8, MVD, DMD, SRSF2, RPS6, PPP1CB, CRYAB, CALHM1, B3GNT3, STX1A, SCAMP1, CPE, PDE4D, SSTR3,
ST13, PPP1R2, SNTG1, PRDX2, PLG, SPTBN1, CNTN1, SPAG9, ESR2, DKK2, MMP9, TF, CORO1B, BSN, LGI3, GUCY2C, CXCR4, RYK, DTNA, TRPC6, NPR1, NTRK3, XBP1, SC5D, LDB1,
NAMPT, OMA1, GHSR, DLGAP2, EGR2, ATIC, STARD6, TYRO3, UBE3A, SCN2A, HES1, NALCN, CYTH1, PHLPP1, UNC5D, GPR45, ADAM17, EN2, DAG1, SYN2, CABIN1, SLC23A1, SLC7A3, FGF11, SLC7A11,
PACSIN3, CRH
